Transcription factor: HES1 (hes family bHLH transcription factor 1)
Species: Homo sapiens
Database: TransmiR v3, ChIP-seq

Level 1: binding at a predicted promoter (17):
- hsa-mir-6829
- hsa-mir-24-1
- hsa-mir-4793
- hsa-mir-3648-1
- hsa-mir-23b
- hsa-mir-6883
- hsa-mir-6081
- hsa-mir-27b
- hsa-mir-12136
- hsa-mir-8071-1
- hsa-mir-6724-3
- hsa-mir-11401
- hsa-mir-6724-1
- hsa-mir-12128
- hsa-mir-548o
- hsa-mir-10401
- hsa-mir-5690

Level 2: binding at a promoter supported by high-throughput data (6):
- hsa-mir-2278
- hsa-mir-4748
- hsa-mir-486-1
- hsa-mir-5001
- hsa-mir-638
- hsa-mir-6793
